Disease: classic citrullinemia
Species: Homo sapiens
Database: Alliance of Genome Resources disease annotations
Description: A citrullinemia that has material basis in homozygous or compound heterozygous mutation in the ASS1 gene, which encodes argininosuccinate synthetase, on chromosome 9q34.
Identifier: DOID:0070340
Synonyms: argininosuccinate synthase deficiency disease; argininosuccinate synthetase deficiencies; Argininosuccinate Synthetase Deficiency; ASS1-RELATED DISORDER; ASS deficiencies; ASS Deficiency
Parent terms: is a citrullinemia
Evidence codes: IAGP association of genotype and phenotype

Associated genes (1):
- ASS1 (argininosuccinate synthase 1): implicated, IAGP
